Organism: Mus musculus
Source: miEAA, NPInter mature

microRNAs (2):
- mmu-miR-292a-5p
- mmu-miR-6240

microRNA set: Snora61
